Organism: Mus musculus
Source: miEAA, GO Annotations indirect mature

microRNAs (546):
mmu-miR-677-5p, mmu-miR-3069-5p, mmu-miR-669f-3p, mmu-miR-664-3p, mmu-miR-93-5p, mmu-miR-721, mmu-miR-466l-3p, mmu-miR-30a-3p, mmu-miR-302c-3p, mmu-miR-182-5p, mmu-miR-673-3p, mmu-miR-302d-3p, mmu-miR-1843a-5p, mmu-miR-466e-5p, mmu-miR-374c-5p, mmu-let-7g-5p, mmu-miR-691, mmu-miR-466i-3p, mmu-miR-21a-3p, mmu-miR-1951, mmu-miR-384-5p, mmu-miR-29c-3p, mmu-miR-3064-5p, mmu-miR-6934-3p, mmu-miR-292a-5p,
mmu-miR-1896, mmu-miR-1907, mmu-miR-493-3p, mmu-miR-23b-3p, mmu-let-7i-5p, mmu-miR-764-3p, mmu-miR-1b-5p, mmu-miR-466l-5p, mmu-miR-488-3p, mmu-miR-592-5p, mmu-miR-26b-5p, mmu-miR-1192, mmu-miR-136-5p, mmu-miR-5108, mmu-miR-1941-3p, mmu-miR-223-3p, mmu-miR-761, mmu-miR-669b-3p, mmu-miR-883b-3p, mmu-miR-146a-3p, mmu-miR-1946b, mmu-miR-126a-5p, mmu-miR-5125, mmu-miR-106b-5p, mmu-miR-376c-3p,
mmu-miR-3072-3p, mmu-miR-544-5p, mmu-miR-3113-5p, mmu-miR-1983, mmu-miR-181d-5p, mmu-miR-501-5p, mmu-miR-101a-3p, mmu-miR-216c-5p, mmu-miR-696, mmu-miR-599, mmu-miR-146b-5p, mmu-miR-384-3p, mmu-miR-296-5p, mmu-miR-10a-5p, mmu-miR-21a-5p, mmu-miR-290a-5p, mmu-miR-25-3p, mmu-miR-125a-3p, mmu-miR-669k-3p, mmu-miR-467a-5p, mmu-miR-327, mmu-miR-877-5p, mmu-miR-155-5p, mmu-miR-34b-5p, mmu-miR-291b-5p,
mmu-miR-3076-3p, mmu-miR-1904, mmu-miR-1968-5p, mmu-miR-150-5p, mmu-miR-743b-5p, mmu-miR-466f-3p, mmu-miR-98-5p, mmu-miR-1247-5p, mmu-miR-193a-3p, mmu-miR-3471, mmu-miR-99b-5p, mmu-miR-5120, mmu-miR-15a-5p, mmu-miR-681, mmu-miR-452-3p, mmu-miR-184-3p, mmu-miR-873a-5p, mmu-miR-669g, mmu-miR-709, mmu-miR-466d-3p, mmu-miR-466d-5p, mmu-miR-486b-5p, mmu-miR-1955-3p, mmu-miR-669h-3p, mmu-miR-3059-5p,
mmu-miR-484, mmu-miR-129-2-3p, mmu-miR-669i, mmu-miR-1839-3p, mmu-miR-3470b, mmu-miR-6955-3p, mmu-miR-153-3p, mmu-miR-466m-5p, mmu-miR-690, mmu-miR-466m-3p, mmu-miR-96-5p, mmu-miR-684, mmu-miR-1947-5p, mmu-let-7d-5p, mmu-miR-345-3p, mmu-miR-380-3p, mmu-miR-547-3p, mmu-miR-297c-5p, mmu-miR-882, mmu-miR-466p-3p, mmu-miR-546, mmu-miR-3082-3p, mmu-miR-466h-5p, mmu-miR-192-5p, mmu-miR-590-3p,
mmu-miR-216a-5p, mmu-miR-5113, mmu-miR-450b-5p, mmu-miR-568, mmu-miR-494-3p, mmu-miR-342-3p, mmu-miR-741-3p, mmu-miR-448-3p, mmu-miR-672-5p, mmu-miR-374b-5p, mmu-miR-1953, mmu-miR-871-5p, mmu-miR-5123, mmu-miR-20a-5p, mmu-let-7e-5p, mmu-miR-301b-3p, mmu-miR-489-3p, mmu-miR-453, mmu-miR-539-3p, mmu-miR-466a-3p, mmu-miR-152-3p, mmu-miR-500-3p, mmu-miR-106a-5p, mmu-miR-1194, mmu-miR-132-3p,
mmu-miR-449b, mmu-miR-298-5p, mmu-miR-673-5p, mmu-miR-3470a, mmu-miR-26a-5p, mmu-miR-326-3p, mmu-miR-23a-3p, mmu-miR-31-5p, mmu-miR-15b-5p, mmu-miR-742-3p, mmu-miR-466j, mmu-miR-1187, mmu-miR-6902-3p, mmu-miR-743b-3p, mmu-miR-669c-5p, mmu-miR-883a-5p, mmu-miR-1843a-3p, mmu-miR-5133, mmu-miR-181b-5p, mmu-miR-669a-3-3p, mmu-miR-5127, mmu-miR-19a-3p, mmu-miR-292a-3p, mmu-miR-5103, mmu-miR-874-3p,
mmu-miR-187-3p, mmu-miR-140-5p, mmu-miR-466p-5p, mmu-miR-665-3p, mmu-miR-3089-5p, mmu-miR-5135, mmu-miR-713, mmu-miR-138-5p, mmu-miR-5627-5p, mmu-miR-3064-3p, mmu-miR-199b-3p, mmu-miR-3475-3p, mmu-miR-1956, mmu-miR-466c-3p, mmu-miR-377-3p, mmu-miR-3110-5p, mmu-miR-490-5p, mmu-miR-511-5p, mmu-miR-290a-3p, mmu-miR-3057-3p, mmu-miR-666-3p, mmu-miR-697, mmu-miR-3968, mmu-miR-3087-3p, mmu-miR-1958,
mmu-miR-758-3p, mmu-miR-425-5p, mmu-miR-466o-5p, mmu-miR-1946a, mmu-miR-7036a-3p, mmu-miR-429-3p, mmu-miR-183-5p, mmu-miR-33-3p, mmu-miR-9-5p, mmu-miR-1191a, mmu-miR-222-3p, mmu-miR-145a-5p, mmu-miR-2861, mmu-let-7c-5p, mmu-miR-672-3p, mmu-miR-125b-2-3p, mmu-miR-30b-5p, mmu-miR-363-5p, mmu-miR-687, mmu-miR-5129-5p, mmu-miR-670-5p, mmu-miR-6908-3p, mmu-miR-130b-3p, mmu-miR-3074-5p, mmu-miR-3079-3p,
mmu-miR-669b-5p, mmu-miR-92a-3p, mmu-miR-3074-1-3p, mmu-miR-325-3p, mmu-miR-335-5p, mmu-miR-201-5p, mmu-miR-320-3p, mmu-miR-3057-5p, mmu-miR-1905, mmu-miR-17-5p, mmu-miR-210-3p, mmu-miR-1955-5p, mmu-miR-409-3p, mmu-miR-669j, mmu-miR-1264-3p, mmu-miR-760-5p, mmu-miR-466f-5p, mmu-miR-3962, mmu-miR-30e-5p, mmu-miR-203-3p, mmu-miR-466f, mmu-miR-703, mmu-miR-323-3p, mmu-miR-322-5p, mmu-miR-367-3p,
mmu-miR-467f, mmu-miR-186-5p, mmu-miR-338-3p, mmu-miR-669o-3p, mmu-miR-302a-3p, mmu-miR-10b-5p, mmu-miR-541-5p, mmu-miR-1198-5p, mmu-miR-7000-3p, mmu-miR-465b-3p, mmu-miR-7017-5p, mmu-miR-706, mmu-miR-342-5p, mmu-miR-344c-3p, mmu-miR-466i-5p, mmu-miR-200b-3p, mmu-miR-34a-5p, mmu-miR-205-5p, mmu-miR-7a-5p, mmu-miR-33-5p, mmu-miR-1199-5p, mmu-miR-449c-5p, mmu-miR-344b-3p, mmu-miR-669m-3p, mmu-miR-466g,
mmu-miR-29b-1-5p, mmu-miR-3065-5p, mmu-miR-1970, mmu-miR-135a-5p, mmu-miR-3076-5p, mmu-miR-200c-3p, mmu-miR-509-5p, mmu-miR-340-5p, mmu-miR-434-3p, mmu-miR-423-3p, mmu-miR-148a-3p, mmu-miR-193b-3p, mmu-miR-343, mmu-miR-297a-5p, mmu-miR-491-5p, mmu-miR-1894-3p, mmu-miR-27a-3p, mmu-miR-30d-5p, mmu-miR-3085-3p, mmu-miR-486a-5p, mmu-let-7b-5p, mmu-miR-92b-3p, mmu-miR-876-5p, mmu-miR-302b-3p, mmu-miR-363-3p,
mmu-miR-1960, mmu-miR-468-3p, mmu-miR-466n-5p, mmu-miR-712-5p, mmu-miR-669e-5p, mmu-miR-1941-5p, mmu-miR-3099-3p, mmu-miR-676-3p, mmu-miR-335-3p, mmu-miR-125b-5p, mmu-miR-127-3p, mmu-miR-671-5p, mmu-miR-208a-5p, mmu-miR-465c-3p, mmu-miR-379-5p, mmu-miR-221-3p, mmu-miR-8114, mmu-miR-692, mmu-miR-669c-3p, mmu-miR-3098-3p, mmu-miR-344e-3p, mmu-miR-7b-5p, mmu-miR-875-3p, mmu-miR-3100-5p, mmu-miR-323-5p,
mmu-miR-191-5p, mmu-miR-5124a, mmu-miR-3102-5p, mmu-miR-291a-5p, mmu-miR-301a-3p, mmu-miR-3058-5p, mmu-miR-24-3p, mmu-miR-362-5p, mmu-miR-5114, mmu-miR-5101, mmu-miR-5098, mmu-miR-410-3p, mmu-miR-204-5p, mmu-miR-1906, mmu-miR-105, mmu-miR-133a-3p, mmu-miR-467g, mmu-miR-3083-5p, mmu-miR-139-5p, mmu-miR-466h-3p, mmu-miR-344f-5p, mmu-miR-3081-3p, mmu-miR-1898, mmu-miR-878-3p, mmu-miR-344d-3p,
mmu-miR-130a-3p, mmu-miR-210-5p, mmu-miR-141-3p, mmu-miR-1197-3p, mmu-miR-339-5p, mmu-miR-7013-3p, mmu-miR-5110, mmu-miR-1981-5p, mmu-miR-3100-3p, mmu-miR-421-3p, mmu-miR-574-5p, mmu-miR-497a-5p, mmu-miR-452-5p, mmu-miR-883a-3p, mmu-miR-3067-5p, mmu-miR-3971, mmu-miR-411-5p, mmu-miR-3109-3p, mmu-miR-3074-2-3p, mmu-miR-207, mmu-miR-19b-3p, mmu-miR-328-3p, mmu-miR-350-3p, mmu-miR-3473a, mmu-miR-511-3p,
mmu-miR-199a-3p, mmu-miR-804, mmu-miR-431-5p, mmu-miR-181c-5p, mmu-miR-466b-3p, mmu-miR-195a-5p, mmu-miR-1a-3p, mmu-miR-143-5p, mmu-miR-1961, mmu-miR-6380, mmu-miR-3473c, mmu-miR-135b-5p, mmu-miR-224-5p, mmu-miR-212-3p, mmu-miR-329-3p, mmu-miR-30b-3p, mmu-miR-381-3p, mmu-miR-3086-3p, mmu-let-7a-5p, mmu-miR-3970, mmu-miR-412-3p, mmu-miR-22-3p, mmu-miR-338-5p, mmu-miR-291a-3p, mmu-miR-539-5p,
mmu-miR-1b-3p, mmu-miR-3108-5p, mmu-miR-1251-5p, mmu-miR-122-5p, mmu-miR-194-5p, mmu-miR-760-3p, mmu-miR-1928, mmu-miR-144-3p, mmu-miR-465a-3p, mmu-miR-1943-5p, mmu-miR-362-3p, mmu-miR-3090-3p, mmu-miR-29a-3p, mmu-miR-202-3p, mmu-miR-3969, mmu-miR-3097-5p, mmu-miR-134-5p, mmu-miR-7214-5p, mmu-miR-129-1-3p, mmu-miR-1306-5p, mmu-miR-674-5p, mmu-miR-1843b-5p, mmu-miR-1892, mmu-miR-99a-5p, mmu-miR-297b-5p,
mmu-miR-1190, mmu-miR-433-3p, mmu-miR-710, mmu-miR-466q, mmu-miR-466c-5p, mmu-miR-667-3p, mmu-miR-339-3p, mmu-miR-1954, mmu-miR-7052-3p, mmu-miR-30c-1-3p, mmu-miR-6920-5p, mmu-miR-214-3p, mmu-miR-297b-3p, mmu-miR-1894-5p, mmu-miR-3075-5p, mmu-miR-1897-3p, mmu-miR-219a-5p, mmu-miR-101b-3p, mmu-miR-1927, mmu-miR-3106-5p, mmu-miR-3071-5p, mmu-miR-7234-5p, mmu-miR-142a-5p, mmu-let-7f-5p, mmu-miR-7a-1-3p,
mmu-miR-450b-3p, mmu-miR-872-5p, mmu-miR-331-3p, mmu-miR-3066-5p, mmu-miR-3104-3p, mmu-miR-3092-3p, mmu-miR-5119, mmu-miR-466a-5p, mmu-miR-190a-5p, mmu-miR-3473b, mmu-miR-34a-3p, mmu-miR-188-3p, mmu-miR-1903, mmu-miR-1969, mmu-miR-582-5p, mmu-miR-324-3p, mmu-miR-1195, mmu-miR-32-5p, mmu-miR-146a-5p, mmu-miR-149-5p, mmu-miR-344f-3p, mmu-miR-148b-3p, mmu-miR-380-5p, mmu-miR-124-3p, mmu-miR-669n,
mmu-miR-20b-5p, mmu-miR-211-5p, mmu-miR-669m-5p, mmu-miR-1193-5p, mmu-miR-200a-3p, mmu-miR-1971, mmu-miR-501-3p, mmu-miR-466k, mmu-miR-466n-3p, mmu-miR-30a-5p, mmu-miR-7211-5p, mmu-miR-503-5p, mmu-miR-324-5p, mmu-miR-34c-5p, mmu-miR-759, mmu-miR-128-3p, mmu-miR-3572-3p, mmu-miR-686, mmu-miR-3078-5p, mmu-miR-185-5p, mmu-miR-3084-3p, mmu-miR-694, mmu-miR-1188-5p, mmu-miR-876-3p, mmu-miR-129-5p,
mmu-miR-212-5p, mmu-miR-1839-5p, mmu-miR-7a-2-3p, mmu-miR-181a-5p, mmu-miR-544-3p, mmu-miR-1929-5p, mmu-miR-743a-3p, mmu-miR-3094-5p, mmu-miR-100-5p, mmu-miR-16-5p, mmu-miR-3088-3p, mmu-miR-717, mmu-miR-329-5p, mmu-miR-330-5p, mmu-miR-669a-3p, mmu-miR-466e-3p, mmu-miR-143-3p, mmu-miR-27b-3p, mmu-miR-369-3p, mmu-miR-30c-5p, mmu-miR-295-3p, mmu-miR-199a-5p, mmu-miR-3103-3p, mmu-miR-669o-5p, mmu-miR-466o-3p,
mmu-miR-3082-5p, mmu-miR-344-3p, mmu-miR-455-5p, mmu-miR-26a-1-3p, mmu-miR-3105-5p, mmu-miR-206-3p, mmu-miR-542-3p, mmu-miR-532-3p, mmu-miR-1912-3p, mmu-miR-3473d, mmu-miR-29b-3p, mmu-miR-543-3p, mmu-miR-495-3p, mmu-miR-449a-5p, mmu-miR-451a, mmu-miR-378a-3p, mmu-miR-3097-3p, mmu-miR-688, mmu-miR-466b-5p, mmu-miR-294-3p, mmu-miR-215-5p

microRNA set: Golgi apparatus (GO:0005794)
